Organism: Rattus norvegicus
Source: Gene Ontology annotations
Aspect: cellular component
Evidence codes: IEA electronic annotation; ISO sequence orthology

Genes annotated directly (1):
- Numa1 (nuclear mitotic apparatus protein 1): located in, IEA; ISO

GO term: cytoplasmic microtubule bundle
Any microtubule bundle that is part of a cytoplasm.
Identifier: GO:1905720
Synonyms: microtubule bundle of cytoplasm; microtubule fascicle of cytoplasm
Parent terms: is a microtubule bundle; part of cytoplasm
